Organism: Mus musculus
Source: TISSUES (Jensen lab), knowledge channel; confidence from 1 to 5
Aspect: BrendaTissueOBO

Genes annotated directly: confidence 4, UniProtKB-RC (39):
- Uvrag (UV radiation resistance associated gene)
- Gpr3 (G-protein coupled receptor 3)
- Scai (suppressor of cancer cell invasion)
- Btbd17 (BTB domain containing 17)
- Irf2bpl (interferon regulatory factor 2 binding protein-like)
- Cert1 (ceramide transporter 1)
- Col8a1 (collagen, type VIII, alpha 1)
- Bean1 (brain expressed, associated with Nedd4, 1)
- Ttyh1 (tweety family member 1)
- Ikzf5 (IKAROS family zinc finger 5)
- Ap3m2 (adaptor-related protein complex 3, mu 2 subunit)
- Glo1 (glyoxalase 1)
- Smyd3 (SET and MYND domain containing 3)
- Nars2 (asparaginyl-tRNA synthetase 2 (mitochondrial)(putative))
- Anks1b (ankyrin repeat and sterile alpha motif domain containing 1B)
- Cd320 (CD320 antigen)
- Rpap2 (RNA polymerase II associated protein 2)
- Ints14 (integrator complex subunit 14)
- Ermn (ermin, ERM-like protein)
- Snx5 (sorting nexin 5)
- Ctps2 (cytidine 5'-triphosphate synthase 2)
- Slc25a22 (solute carrier family 25 (mitochondrial carrier, glutamate), member 22)
- Leng9 (leukocyte receptor cluster (LRC) member 9)
- Nsf (N-ethylmaleimide sensitive fusion protein)
- Psmb8 (proteasome (prosome, macropain) subunit, beta type 8 (large multifunctional peptidase 7))
- Ptdss2 (phosphatidylserine synthase 2)
- Tmem125 (transmembrane protein 125)
- Tubgcp5 (tubulin, gamma complex component 5)
- Irak2 (interleukin-1 receptor-associated kinase 2)
- Lynx1 (Ly6/neurotoxin 1)
- Ptgr2 (prostaglandin reductase 2)
- Ablim2 (actin-binding LIM protein 2)
- Cadm2 (cell adhesion molecule 2)
- Bltp1 (bridge-like lipid transfer protein family member 1)
- Cul5 (cullin 5)
- Rufy3 (RUN and FYVE domain containing 3)
- Sltm (SAFB-like, transcription modulator)
- Scg5 (secretogranin V)
- Adora1 (adenosine A1 receptor)

Term: medulla oblongata
The part of the vertebrate brain that is continuous posteriorly with the spinal cord and that contains the centers controlling involuntary vital functions.
Identifier: BTO:0000041
Parent terms: part of myelencephalon
